microphthalmia
Mus musculus, Alliance of Genome Resources disease annotations

An eye disease where one or both eyeballs are abnormally small.

Identifier: DOID:10629
Synonyms: anophthalmia/microphthalmia; microphthalmos
Parent terms: is a eye disease; is a Eye Abnormalities
Child terms with annotated genes: nanophthalmos (5); optic disc anomalies with retinal and/or macular dystrophy (1); syndromic microphthalmia (12); isolated microphthalmia (8); frontonasal dysplasia 3 (1); cataract 40 (1); chondrodysplasia with platyspondyly, distinctive brachydactyly, hydrocephaly, and microphthalmia (1)
Evidence codes: IEA electronic annotation; TAS traceable author statement

Associated genes (24):
- Rbm24 (RNA binding motif protein 24): implicated via orthology, IEA based on rbm24a (Dre)
- Trpm3 (transient receptor potential cation channel, subfamily M, member 3): implicated, TAS PMID:33484482; TAS (Trpm3<tm1Lex>) PMID:33484482; TAS (Trpm3<em1Alsh>) PMID:33484482
- Adamts18 (ADAM metallopeptidase with thrombospondin type 1 motif 18): implicated via orthology, IEA based on ADAMTS18 (Hsa)
- Gja8 (gap junction protein, alpha 8): implicated via orthology, IEA based on Gja8 (Rno)
- Cryba1 (crystallin, beta A1): implicated via orthology, IEA based on Cryba1 (Rno)
- Gja1 (gap junction protein, alpha 1): implicated via orthology, IEA based on GJA1 (Hsa)
- C1qtnf5 (C1q and tumor necrosis factor related protein 5): implicated via orthology, IEA based on MFRP (Hsa)
- Mitf (melanogenesis associated transcription factor): implicated via orthology, IEA based on MITF (Hsa)
- Smchd1 (SMC hinge domain containing 1): implicated via orthology, IEA based on SMCHD1 (Hsa)
- Stau2 (staufen double-stranded RNA binding protein 2): implicated via orthology, IEA based on Stau2 (Rno)
- Gdf6 (growth differentiation factor 6): implicated via orthology, IEA based on gdf6a (Dre)
- Smg9 (SMG9 nonsense mediated mRNA decay factor): implicated via orthology, IEA based on SMG9 (Hsa)
- Lrp5 (low density lipoprotein receptor-related protein 5): implicated via orthology, IEA based on LRP5 (Hsa)
- Hccs (holocytochrome c synthetase): implicated, TAS (Arhgap6/Hccs/Mid1<tm1Hzo>) PMID:12444108 | implicated via orthology, IEA based on CYC3 (Sce), HCCS (Hsa)
- Mab21l1 (mab-21-like 1): implicated via orthology, IEA based on mab-21 (Dme)
- Crim1 (cysteine rich transmembrane BMP regulator 1): implicated via orthology, IEA based on crim1 (Dre)
- Pax6 (paired box 6): implicated via orthology, IEA based on PAX6 (Hsa), Pax6 (Rno)
- Ipo13 (importin 13): implicated via orthology, IEA based on ipo13b (Dre)
- Mid1 (midline 1): implicated, TAS (Arhgap6/Hccs/Mid1<tm1Hzo>) PMID:12444108
- Mab21l2 (mab-21-like 2): implicated via orthology, IEA based on mab-21 (Dme)
- Arhgap6 (Rho GTPase activating protein 6): implicated, TAS (Arhgap6/Hccs/Mid1<tm1Hzo>) PMID:12444108
- Disp1 (dispatched RND transporter family member 1): implicated via orthology, IEA based on DISP1 (Hsa)
- Ralbp1 (ralA binding protein 1): implicated, TAS (Tg(ASL1/Cryaa-Ralbp1)24Yca) PMID:24188744
- Mfrp (membrane frizzled-related protein): implicated via orthology, IEA based on MFRP (Hsa), mfrp (Dre)

Further genes annotated to more specific terms (20):
Aldh1a3, Alx1, Bcor, Bmp4, Gdf3, Hdac6, Hmgb3, Myrf, Naa10, Nhs, Otx2, Prss56, Rarb, Rax, Six6, Sox2, Stra6, Tmem98, Vax1, Vsx2
